# WDR7

Organism: Homo sapiens
Source: miEAA, miRTarBase mature

microRNAs (2):
hsa-miR-18a-3p, hsa-miR-21-5p
